GO0015278 calcium release channel activity
Mus musculus, miEAA, miRWalk GO mature

microRNAs (4):
mmu-miR-17-5p, mmu-miR-223-3p, mmu-miR-34b-5p, mmu-miR-425-5p
